# PREB (prolactin regulatory element binding)

Organism: Homo sapiens
Source: ChEA3 tissue library, upper GI
Content: genes co-expressed with the factor in samples of this tissue

Co-expressed genes (300):
RP1-199J3.5, RP5-890O15.3, RP11-511H9.3, RP4-581O6.1, MTND2P8, RAC2, RAB38, AC010646.3, AC093106.4, CTD-2287O16.1, DMBX1, HACD1, MCM5, AC093698.1, BRMS1L, RP11-529H20.3, DDHD2, LAMP1, DTL, UBE2J2, FAM197Y9, RECQL4, ZNF831, RP11-302F12.1, STN1,
SNURF, HOXB8, WNT11, KEAP1, HMG20B, TOPBP1, GPC1, FUBP3, EFTUD2, ZNF728, DHX9, PLAA, SF3B4, LARGE2, SNX31, GALNT5, GOT1, PIAS3, UBALD1, NOC4L, HDLBP, POC1A, EMILIN1, GNE, RAB7A,
MRPS31P4, TKT, STX16, FYTTD1, POM121, ZSCAN12P1, PA2G4, CTC-425K20.1, MT-CO1, SMG5, SEC16A, GNB1, TMX2, SORD, AHCY, CTSZ, PGAM1, MMP14, DDR1, MCTS2, CCDC71, CCT3, HDHD5, ZDHHC7, ZBTB17,
RPL17P41, MAPK14, FLII, TOM1, CTC-454I21.3, SNX6, PPP1CA, AC009362.2, AP1G1, SFMBT2, CADM4, CBX1, IMPDH1, P4HB, SP2, ADGRL4, RALY, VCP, RAB31, UHMK1, TRMT6, FASTK, RP11-529A4.7, PUF60, CS,
SLC7A6, SAP30, MYBL2, WDCP, NUP188, LMNB1, XRCC6, PSAT1, MUTYH, YBX1, BNIP3P11, SURF4, TATDN2, RHOA, RP1-228H13.1, ADAR, IGLV5-52, EXO1, TPD52L2, HSD17B1, EIF4G1, ADD1, GFRAL, PDIA3, ALDOA,
SQLE, SPINDOC, CAPN1, CCT4, CDH3, TIPRL, BBS10, HDGF, ATP6V0C, NUDT12, TIPIN, MYH9, MSN, ANGPTL1, SPR, G6PD, RPL34P31, RPN1, FEN1, AP2A1, APH1A, GINS1, PKM, IRAK1, ISY1-RAB43,
SEC61A1, NECAB2, GANAB, TP53TG5, PSPH, SLC41A1, SNRPB, XPOT, ATP2A2, PSMD2, PFN1, RP4-730K3.3, CEP63, IFI16, MTSS2, IARS2, RP11-500M8.7, TIGD3, KCNJ5-AS1, ELAC2, EHD1, FOXM1, ZNG1F, PRPS1P2, CKAP4,
NRAS, UPF1, RP11-274B21.4, MTATP8P2, GJA3, DIAPH1, PPP2R5D, FASN, LANCL1, RAI1, UBC, GEMIN8P4, TAGLN2, TPM3, RRS1, EBF4, NCOA5, ZMYND15, GARS1, CCT8, ENTPD6, TM9SF4, SH2D2A, TSSK6, CTSB,
SENP3-EIF4A1, CPSF3, FAM53A, PPAN-P2RY11, GDI2, TPI1P2, ARHGDIA, SLC9A3P2, L3MBTL2, LMNA, SEC14L2, HSFX1, CCAR2, TMEM219, MYBBP1A, CCL24, RSPO3, XXBAC-BPG246D15.9, DHX38, ULBP3, ETF1, VAX2, UCN2, MYOF, EIF5A,
TTC41P, TSSK5P, RP11-262H14.5, USP5, RUSF1, NOP2, SEPTIN9, BCAT1, SACK1H, PRPF19, ATP1A1, ZNF213, TCOF1, MCL1, KDM1A, RP11-529F4.1, DDX53, AC079250.1, RCC1L, RP11-598P20.3, MOGS, OXCT2, PYGL, SENP3, LGALS3BP,
TPI1, BLCAP, YARS1, RPUSD1, IQGAP1, HSPA9, ALYREF, NEK2P4, TTLL12, PAK4, COPG1, GUCD1, UBQLN1, HTATIP2, NSUN2, AC005480.1, AAGAB, AC000095.9, VTI1B, SLC1A5, GART, EEF2, HNRNPK, FBXL6, EIF4H,
PACSIN3, PSMD3, SUPT16H, CCT7, FERMT1, ALX4, BNIP3P5, ALG1L6P, RPN2, ITGB4, VOPP1, CGGBP1, GPR39, LSR, VAV2, SAPCD2, CHCHD2, RPS6KA4, FMO4, NUCLEOLIN, HOXD11, ANKLE1, SRXN1, EIF3I, KLK6
